# plus-end directed microfilament motor activity

Organism: Rattus norvegicus
Source: Gene Ontology annotations
Aspect: molecular function
Evidence codes: IBA biological aspect of ancestor; IEA electronic annotation; ISO sequence orthology; ISS sequence or structural similarity

A motor activity that generates movement along a microfilament towards the plus end, driven by ATP hydrolysis. The minus end of an actin filament is the end that does not preferentially add actin monomers.

Genes annotated directly (3):
- Myo10 (myosin X): enables, ISS; IBA
- Myo3a (myosin IIIA): enables, IEA; ISO
- Myo19 (myosin XIX): enables, IEA; ISO

Identifier: GO:0060002
Synonyms: barbed-end directed actin-filament motor activity; plus-end directed actin-filament motor activity
Parent terms: is a microfilament motor activity
